Organism: Homo sapiens
Source: Probes & Drugs

Targets (5):
- GAA (alpha glucosidase): biochemical pActivity 6.55
- LMNA (lamin A/C): biochemical pActivity 4.9
- NPC1 (NPC intracellular cholesterol transporter 1): biochemical pActivity 5.45
- RAB9A (RAB9A, member RAS oncogene family): biochemical pActivity 5.45
- TP53 (tumor protein p53): biochemical pActivity 6.6

Compound: PD232647
